Gene set: GOBP_MRNA_EXPORT_FROM_NUCLEUS
Species: Mus musculus
Database: MSigDB 2026.2.Mm, GO biological process
Description: mRNA export from nucleus
Exact source: GO:0006406

Members (71):
- 1700017N19Rik
- Akap8l (A kinase anchor protein 8-like)
- Alkbh5 (alkB homolog 5, RNA demethylase)
- Alyref (Aly/REF export factor)
- Alyref2 (Aly/REF export factor 2)
- Alyreffm1 (Aly/REF export factor family member 1)
- Alyreffm10 (Aly/REF export factor family member 10)
- Alyreffm3 (Aly/REF export factor family member 3)
- Casc3 (exon junction complex subunit)
- Chtop (chromatin target of PRMT1)
- Ddx19a (DEAD box helicase 19a)
- Ddx25 (DEAD box helicase 25)
- Ddx39a (DEAD box helicase 39a)
- Ddx39b (DEAD box helicase 39b)
- Eif4a3 (eukaryotic translation initiation factor 4A3)
- Eif4a3l1 (eukaryotic translation initiation factor 4A3 like 1)
- Eif4a3l2 (eukaryotic translation initiation factor 4A3 like 2)
- Eif4e (eukaryotic translation initiation factor 4E)
- Eny2 (ENY2 transcription and export complex 2 subunit)
- Fmr1 (fragile X messenger ribonucleoprotein 1)
- Fyttd1 (forty-two-three domain containing 1)
- Gle1 (GLE1 RNA export mediator)
- Hhex (hematopoietically expressed homeobox)
- Hnrnpa2b1 (heterogeneous nuclear ribonucleoprotein A2/B1)
- Iws1 (IWS1, SUPT6 interacting protein)
- Magoh (mago homolog, exon junction complex core component)
- Magohb (mago homolog B, exon junction complex core component)
- Mcm3ap (minichromosome maintenance complex component 3 associated protein)
- Mettl14 (methyltransferase 14, N6-adenosine-methyltransferase subunit)
- Mettl3 (methyltransferase 3, N6-adenosine-methyltransferase complex catalytic subunit)
- Ncbp1 (nuclear cap binding protein subunit 1)
- Ncbp2 (nuclear cap binding protein subunit 2)
- Ncbp3 (nuclear cap binding subunit 3)
- Nsun2 (NOL1/NOP2/Sun domain family member 2)
- Nup107 (nucleoporin 107)
- Nup133 (nucleoporin 133)
- Nup155 (nucleoporin 155)
- Nup160 (nucleoporin 160)
- Nup214 (nucleoporin 214)
- Nup85 (nucleoporin 85)
- Nup88 (nucleoporin 88)
- Nup93 (nucleoporin 93)
- Nxf1 (nuclear RNA export factor 1)
- Nxf2 (nuclear RNA export factor 2)
- Nxf3 (nuclear RNA export factor 3)
- Nxf7 (nuclear RNA export factor 7)
- Nxt1 (NTF2-related export protein 1)
- Nxt2 (nuclear transport factor 2-like export factor 2)
- Pabpn1 (poly(A) binding protein, nuclear 1)
- Pcid2 (PCI domain containing 2)
- Poldip3 (polymerase (DNA-directed), delta interacting protein 3)
- Ran (RAN, member RAS oncogene family)
- Rasl2-9 (RAS-like, family 2, locus 9)
- Rbm15b (RNA binding motif protein 15B)
- Rbm8a (RNA binding motif protein 8a)
- Sarnp (SAP domain containing ribonucleoprotein)
- Sem1 (SEM1, 26S proteasome complex subunit)
- Setd2 (SET domain containing 2)
- Srsf3 (serine and arginine-rich splicing factor 3)
- Thoc1 (THO complex 1)
- Thoc2 (THO complex 2)
- Thoc2l (THO complex subunit 2-like)
- Thoc3 (THO complex 3)
- Thoc5 (THO complex 5)
- Thoc6 (THO complex 6)
- Thoc7 (THO complex 7)
- Tpr (translocated promoter region, nuclear basket protein)
- Wnk1 (WNK lysine deficient protein kinase 1)
- Xpo1 (exportin 1)
- Ythdc1 (YTH domain containing 1)
- Zc3h11a (zinc finger CCCH type containing 11A)
